Compound: Methyl viologen
Species: Homo sapiens
Database: DSigDB
Evidence: text mining of abstracts

Genes named with it (56):
- ABCA1 (ATP binding cassette subfamily A member 1): PMID 24819147, 24323505, 20418776, 20418776, 21688324, 24887138
- APEX1 (apurinic/apyrimidinic endodeoxyribonuclease 1): PMID 22883108, 21570442, 20801548, 24337818, 22475501
- ASPA (aspartoacylase): PMID 24486634, 23023206, 21299353, 23997112, 23997112
- ATP8A2 (ATPase phospholipid transporting 8A2): PMID 22132085, 23934919, 20346072, 22357416, 21814580, 20697694
- BCL2 (BCL2 apoptosis regulator): PMID 24428988, 22796470, 24755084, 24648735, 21377529, 22491967
- CASP3 (caspase 3): PMID 24819147, 22987761, 21300143, 24887138, 24648735, 22245251
- CASP9 (caspase 9): PMID 24755084, 22736252, 22804935, 24912633, 22678742, 20964710
- CDT1 (chromatin licensing and DNA replication factor 1): PMID 23991219, 23991219, 22326892, 24297779, 24297779, 24297779
- CRYZ (crystallin zeta): PMID 21890492, 23546295, 24530478, 24561720, 23649336, 24428990
- CYCS (cytochrome c, somatic): PMID 22096528, 22796470, 23692144, 21471219, 22491967, 22736252
- CYGB (cytoglobin): PMID 24799198, 22334051, 20638727, 20388547, 23159886
- CYP2C8 (cytochrome P450 family 2 subfamily C member 8): PMID 22334051, 22486562, 20888808, 20888808, 20888808, 20964710
- DECR1 (2,4-dienoyl-CoA reductase 1): PMID 20873175, 20524792, 24899077, 24323505, 20164675, 22559812
- EPHB2 (EPH receptor B2): PMID 22879928, 24219321, 22306778, 21819629, 23723389
- GCH1 (GTP cyclohydrolase 1): PMID 24385865, 23489189, 24568596, 21787578, 21644813, 24324416
- GLRX (glutaredoxin): PMID 20821519, 21963612, 21963612, 22816731, 22816731, 23935824
- GPX1 (glutathione peroxidase 1): PMID 25002799, 22773682, 20549631, 20131044, 21563905, 21839677
- GSTK1 (glutathione S-transferase kappa 1): PMID 24507138, 20072620, 21276481, 20549631, 24337818, 20964710
- HEBP1 (heme binding protein 1): PMID 23516373, 24755084, 19933842, 22709784, 24530478, 23933652
- HMOX1 (heme oxygenase 1): PMID 21735318, 21358121, 21358121, 23094798, 23094798, 23546295
- HPD (4-hydroxyphenylpyruvate dioxygenase): PMID 22492932, 24483602, 22773682, 23006750, 22473985, 20230481
- HSD17B6 (hydroxysteroid 17-beta dehydrogenase 6): PMID 22575657, 20812758, 23479729, 24025246, 21360751, 21360751
- IGFBP1 (insulin like growth factor binding protein 1): PMID 22051242, 20228935, 20228935, 22132081, 20498031, 20216949
- IL6 (interleukin 6): PMID 20506652, 21619827, 24912639, 20818231, 24714343, 24714343
- INS (insulin): PMID 20074526, 22132081, 23747404, 21151885, 20216949, 21350246
- ISYNA1 (inositol-3-phosphate synthase 1): PMID 24039983, 20455021, 20345759, 24912633, 20388547, 20388547
- LDHA (lactate dehydrogenase A): PMID 21299353, 23546295, 23845394, 22709784, 22996356, 21328628
- LRRK2 (leucine rich repeat kinase 2): PMID 23055790, 22536024, 23017109, 24158912, 24407237, 22483311
- MMP2 (matrix metallopeptidase 2): PMID 22335163, 22681662, 22681662, 21468558, 22801080, 22804981
- MMP9 (matrix metallopeptidase 9): PMID 24563429, 24563429, 22801080, 22230393, 23603004
- MPO (myeloperoxidase): PMID 20013299, 22773682, 24384747, 20649941, 20821519, 21735195
- MRPL23 (mitochondrial ribosomal protein L23): PMID 24509835, 21644813, 22536024, 23017109, 20624440, 22292029
- MTOR (mechanistic target of rapamycin kinase): PMID 20074526, 20216949, 22292029, 20929985, 23997112
- NDUFA5 (NADH:ubiquinone oxidoreductase subunit A5): PMID 21890492, 20207656, 20096769, 21664911, 23479729, 22511218
- NFKB2 (nuclear factor kappa B subunit 2): PMID 21814580, 21619797, 20455021, 22201039, 22201039, 21482445
- PALS2 (protein associated with LIN7 2, MAGUK p55 family member): PMID 23331754, 24217228, 22236282, 21128598, 23997112
- PARK7 (Parkinsonism associated deglycase): PMID 20730377, 20406884, 21300143, 20423725, 20851755, 24158912
- PDXP (pyridoxal phosphatase): PMID 21620719, 21735195, 20080171, 23602274, 20713718, 20713718
- POLD4 (DNA polymerase delta 4, accessory subunit): PMID 24714343, 23602274, 21819629, 22486562, 20202476, 20673835
- PRDX1 (peroxiredoxin 1): PMID 20013299, 20002190, 24450773, 21402726, 21674802, 21674802
- PRDX2 (peroxiredoxin 2): PMID 20600005, 23294545, 21146501, 22984260, 21282456, 24685904
- REXO1L1P (REXO1 like 1, pseudogene): PMID 23546869, 20549631, 21450042, 21392093, 22984260, 20706703
- RGS6 (regulator of G protein signaling 6): PMID 22326796, 21178165, 20478973, 23516120, 22564194
- RHO (rhodopsin): PMID 22700084, 24473093, 23329662, 23299473, 23723389, 24058333
- ROS1 (ROS proto-oncogene 1, receptor tyrosine kinase): PMID 24093718, 22301167, 22880003, 23636664, 24404334, 20944427
- SLC18A1 (solute carrier family 18 member A1): PMID 20472063, 21985068, 22334051, 20964710, 20964710
- SLC26A1 (solute carrier family 26 member 1): PMID 23546295, 22709784, 22486562, 24866057, 23649336, 23954820
- SLC7A1 (solute carrier family 7 member 1): PMID 22197903, 21276048, 21848651, 22100504, 23526948, 24507138
- SOD1 (superoxide dismutase 1): PMID 22096857, 22117401, 22289088, 21843796, 24507138, 20406884
- SOD2 (superoxide dismutase 2): PMID 23291977, 21471219, 21319854, 23056314, 24736663, 21559822
- TAOK1 (TAO kinase 1): PMID 20506652, 21619797, 23510834, 21941782, 23257087, 23902576
- TAS2R62P (taste 2 receptor member 62, pseudogene): PMID 23888886, 20205940, 23704924, 23416844, 23479729, 23665934
- TNF (tumor necrosis factor): PMID 21619797, 23329662, 24731501, 23510834, 20498031, 24111663
- TP53 (tumor protein p53): PMID 20679489, 24060684, 20478973, 24912633, 22678742, 20964710
- TXN (thioredoxin): PMID 20923353, 22176208, 20600005, 22773682, 24792388, 23747404
- TYRP1 (tyrosinase related protein 1): PMID 22266576, 23665934, 24060684, 24060684, 21801858
